Organism: Homo sapiens
Source: Gene Ontology annotations
Aspect: cellular component
Evidence codes: IBA biological aspect of ancestor

Genes annotated directly (3):
- ERCC5 (ERCC excision repair 5, endonuclease): part of, IBA
- BIVM (basic, immunoglobulin-like variable motif containing): part of, IBA
- ERCC3 (ERCC excision repair 3, TFIIH core complex helicase subunit): part of, IBA

GO term: nucleotide-excision repair factor 3 complex
One of several protein complexes involved in nucleotide-excision repair; possesses endodeoxynuclease and DNA helicase activities. In S. cerevisiae, it is composed of Rad2p and the core TFIIH-Ssl2p complex (core TFIIH is composed of Rad3p, Tfb1p, Tfb2p, Ssl1p, Tfb4p and Tfb5p. Note that Ssl2p is also called Rad25p).
Identifier: GO:0000112
Synonyms: NEF3 complex
Parent terms: is a nucleotide-excision repair complex
